# Diabetic retinopathy Metformin

Organism: Homo sapiens
Source: Enrichr library Enrichr Users Contributed Lists 2020
Set type: gene lists contributed by users
Resource: https://maayanlab.cloud/Enrichr

Genes (32):
- AOC3 (amine oxidase copper containing 3)
- IGF1R (insulin like growth factor 1 receptor)
- TP53 (tumor protein p53)
- DHFR2 (dihydrofolate reductase 2)
- POT1 (protection of telomeres 1)
- ITGAV (integrin subunit alpha V)
- S100B (S100 calcium binding protein B)
- NOS1 (nitric oxide synthase 1)
- ACADVL (acyl-CoA dehydrogenase very long chain)
- IDO1 (indoleamine 2,3-dioxygenase 1)
- MMP2 (matrix metallopeptidase 2)
- ACACB (acetyl-CoA carboxylase beta)
- PGK1 (phosphoglycerate kinase 1)
- ITGB3 (integrin subunit beta 3)
- RAC1 (Rac family small GTPase 1)
- MMP12 (matrix metallopeptidase 12)
- CA2 (carbonic anhydrase 2)
- PMM2 (phosphomannomutase 2)
- F2 (coagulation factor II, thrombin)
- CA1 (carbonic anhydrase 1)
- NOS3 (nitric oxide synthase 3)
- PLAU (plasminogen activator, urokinase)
- HTR2A (5-hydroxytryptamine receptor 2A)
- GSN (gelsolin)
- NOS2 (nitric oxide synthase 2)
- DHFR (dihydrofolate reductase)
- MYSM1 (Myb like, SWIRM and MPN domains 1)
- SIRPA (signal regulatory protein alpha)
- ARF6 (ARF GTPase 6)
- HTR2B (5-hydroxytryptamine receptor 2B)
- KLKB1 (kallikrein B1)
- ANGPT2 (angiopoietin 2)
